Set: larval visceral muscle development (GO:0007523)
Species: Drosophila melanogaster
Database: FlyEnrichr library GO Biological Process 2018
Set type: genes annotated to a Gene Ontology biological process

Genes (9):
- htl (heartless)
- kirre (kin of irre)
- klar (klarsicht)
- mbc (myoblast city)
- Msp300 (Muscle-specific protein 300 kDa)
- pyr (pyramus)
- sns (sticks and stones)
- ths (thisbe)
- wg (wingless)
